glutathione synthase complex
Candida albicans SC5314, Gene Ontology annotations

A protein complex composed of two or more polypeptide subunits, and which possesses glutathione synthase activity (catalysis of the reaction: L-gamma-glutamyl-L-cysteine + ATP + glycine = ADP + glutathione + 2 H+ + phosphate). In eukaryotes, the complex is homodimeric, in E. coli glutathione synthase exists as a tetramer, and in S. pombe the complex exists as a homodimer or a heterotetramer.

Identifier: GO:0036087
Synonyms: glutathione synthetase complex
Parent terms: is a catalytic complex
Aspect: cellular component
Evidence codes: IEA electronic annotation

Genes annotated directly (1):
- GSH2 (glutathione synthase): part of, IEA
